BFTC-905
Homo sapiens, Harmonizome dataset COSMIC Cell Line Gene CNV Profiles

Set type: cell line
Association: gene-cell line associations by copy number variation of gene across cell lines
Measurement: copy number variation by microarray

High copy number (466):
MUS81, C11orf68, DRAP1, CCDC85B, EIF1AD, CTSW, BANF1, CST6, TSGA10IP, CFL1, FOSL1, SART1, EFEMP2, FIBP, GUCA2A, ZMYND12, FOXJ3, GUCA2B, PPCS, PPIH, CATSPER1, CCDC30, RIMKLA, SF3B2, YBX1,
GAL3ST3, C1orf50, TIMM9, ZNF691, CLDN19, ARID4A, P3H1, ERMAP, LOC100129924, SLC2A1, PSMA3-AS1, KIAA0586, SVBP, TOMM20L, PSMA3, ACTR10, SLC35F4, ARMH4, HIVEP3, LINC00526, EDN2, NAA30, CCDC198, RUBCN, FYTTD1,
BDH1, PLSCR2, ANKRD18DP, DLG1, PLSCR1, MELTF-AS1, DLG1-AS1, RPL35A, RRAGC, DRC9, MIR4797, LOC220729, PLSCR4, PLOD2, LMLN, MELTF, MYCBP, NDUFS5, GJA9, LRCH3, MIR922, CNIH2, PACS1, BRMS1, TMEM151A,
NCBP2AS2, SLC29A2, RAB1B, COLEC12, CD248, THOC1, ROCK1P1, AKIRIN1, PIGZ, PIGX, KLC2, USP14, B3GNT1, YIF1A, PAK2, GJA9-MYCBP, SENP5, NPAS4, CEP19, RHBDL2, NCBP2, RIN1, CCDC87, DGKG, BBS1,
RBM14, LINC00470, CCS, CETN1, ZDHHC24, MIR30E, DLGAP1-AS4, PELI3, MIR30C1, DLGAP1-AS3, HES1, CTSF, ACTN3, MRPL11, SPTBN2, RBM4, ARHGEF17, HRG, STARD10, SNORA4, TRA2B, ENOSF1, P2RY2, DPP3, SMCHD1,
MIR4692, MIR139, TBCCD1, LOC253573, AHSG, FETUB, CLUL1, P2RY6, RFC4, RBM14-RBM4, PDE2A, SNORD2, TYMS, ETV5, METTL4, ARAP1, EIF4A2, NDC80, YES1, RBM4B, CBX3P2, SNORA81, CRYGS, DNAJB11, NMRAL2P,
ATG16L2, FCHSD2, TOP6BL, MAP6D1, DLGAP1-AS1, CITED4, HTR3D, MIR4691, NDUFS8, CTPS1, SENP2, ADCYAP1, NFYC, THPO, RHOD, LRFN4, C11orf86, ABCC5-AS1, PC, IGF2BP2, POLR2H, CHRD, RCE1, CLCN2, IGF2BP2-AS1,
FAM131A, SLFNL1-AS1, RIMS3, SLFNL1, TCIRG1, SYT12, KCNQ4, TGIF1, LIPH, SCMH1, ALDH3B1, DPPA2P3, INPPL1, TMEM41A, PHOX2A, PARL, MYL12A, MACF1, ABCC5, MYL12B, EIF4G1, EPHB3, PPP1CA, ANKRD13D, SSH3,
CLCF1, MAP3K13, DVL3, ALG1L9P, PSMD2, YEATS2, POLD4, VWA5B2, FOLR1, TBC1D10C, DEFB108B, KLHL24, RAD9A, AP2M1, MIR1224, UNC93B1, LOC100130987, ECE2, CLPB, FOLR3, CAMK2N2, EHHADH-AS1, ALG3, HTR3E, MAGEF1,
CHKA, EIF2B5, ALDH3B2, FAM86C1P, C11orf24, HTR3C, ABCF3, EHHADH, GRK2, LOC647323, FOLR2, NUDT8, AIP, EXO5, DOC2GP, CABP4, SNHG33, PITPNM1, CORO1B, GPR152, CDK2AP2, SNORA55, KDM2A, ANAPC15, KMT5B,
SNORD66, C3orf70, TMEM134, PABPC4, ZFP69B, CABP2, PPIEL, LAMTOR1, ACY3, TBX10, ZNF684, KLHL6, ZFP69, RPS6KB2, PTPRCAP, CARNS1, LOC100133315, IL18BP, HEYL, LRP5, RNF121, OPA1, GSTP1, NDUFV1-DT, COL9A2,
OPA1-AS1, B3GNT5, MIR3165, NUMA1, NCEH1, LOC100129216, VPS8, SMAP2, NDUFV1, LRTOMT, PPT1, ECT2, ZMPSTE24, PLAAT1, MCCC1, TNFSF10, MCF2L2, LAMP3, MGC2889, ATP13A5, ATP13A4, TMCO2, GHSR, NT5C1A, BMP8A,
ATP11B, HPCAL4, DCUN1D1, CAP1, EIF5A2, RLF, SPATA16, RPL22L1, KRTAP5-8, KRTAP5-11, NDUFB5, SLC7A14, NLGN1, KRTAP5-7, CLDN11, USP13, KRTAP5-9, ACTL6A, MRPL47, GAL, PEX5L, MFN1, LOC100128164, MIR569, SLC2A2,
ZNF639, PRKCI, NADSYN1, SKIL, KCNMB3, KRTAP5-10, MFSD2A, SEC62, TNIK, GNB4, GPR160, DHCR7, ZMAT3, LINC00578, FLJ46066, TTC14, CCDC39, BMP8B, DNAJC19, SAMD7, OXCT2, PHC3, FXR1, PPIE, FLJ42102,
TESMIN, KCNMB2, TRIT1, LRRIQ4, PIK3CA, LRRC34, LRRC31, CPT1A, TERC, MYNN, ACTRT3, MRPL21, IGHMBP2, MRGPRD, MRGPRF, ST3GAL1, SHANK2-AS3, MIR3664, HHLA1, TPCN2, EFR3A, OC90, MIR5194, ASAP1-IT1, CYRIB,
ASAP1, ADCY8, GSDMC, FADD, MIR548K, PPFIA1, MYEOV, CTTN, FGF3, ANO1, FGF4, CCDC26, FGF19, CCND1, LTO1, SNORA25, LRATD2, FAM157A, LINC00667, ZBTB14, AKAIN1, EPB41L3, LOC727896, DUX4, LPIN2,
EMILIN2, DLGAP1-AS5, FAM110B, SDCBP, NSMAF, TOX, MYOM1, KNG1, PCAT1, DLGAP1, CYP7A1, UBXN2B, FAM86C2P, MIR1206, MB21D2, SNORA63, FNDC3B, TMEM212, PLD1, FGF12, MIR1205, MIR1208, MIR1207, NAALADL2-AS3, MIR4789,
PPP6R3, NAALADL2, SI, SERPINI2, SLITRK3, SNORA51, BCHE, LINC02912, TBL1XR1, SERPINI1, SOX2, SOX2-OT, PDCD10, GOLIM4, ZBBX, WDR49, MIR551B, CCAT1, EGFEM1P, MECOM, NDRG1, POU5F1B, SLA, CCN4, HPYR1,
DNAAF11, PHF20L1, SHANK2-AS1, TMEM71, KCNQ3, TG, PMCHL1, SHANK2, CDH12, GUSBP1, ADAM6, FAM30A, LINC00226, SNORD112, MIR1204, PVT1

Low copy number (19):
KBTBD11 MYOM2 ARHGEF10 MIR596 CLN8 LOC100128531 SGSM1 LHFPL7 PIWIL3 TOP1P2 KIAA1671 POM121L10P GGT1 CRYBB2 IGLL3P BCRP3 CRYBB3 LRP5L CYLC2
